Organism: Homo sapiens
Source: ChEA3, GTEx co-expression library
Content: the 300 genes whose expression follows the factor's most closely across GTEx samples

Co-expressed genes (300):
PHAF1, TOM1, ZXDC, GPATCH3, AKT1S1, ZBTB7B, RORA, IDE, FLAD1, TAF6L, RPS6KB2, EIF4EBP3, GPR157, EIF1AD, FHIP1A, PRICKLE3, CHMP6, SLC49A4, ZNF408, UBAC2, TEN1, BORCS6, UBOX5, DPP9, TUBA4A,
IL6R, YWHAQ, STIM1, ACOX1, PNPLA1, MGME1, MAP2K7, IMPA2, ECHDC3, TMEM86A, SACK1G, CEBPA, MTMR2, CASZ1, SLC46A2, STARD5, N4BP1, SPSB3, CDC42BPA, FAM110A, HAL, CLPX, TFIP11, TMEM11, PCYT1A,
ACAD9, KLC3, UNC93A, ZNF524, NKPD1, EXOC8, H6PD, PLA2G4F, KCNK7, PTPN3, WHAMM, DDX28, ARFGAP2, PKP1, MYH14, HDGFL3, INTS5, SLC35A4, CTDNEP1, ACER1, RORC, MAP9, NSFL1C, TMEM164, ZBED1,
LITATS1, EEPD1, LIPM, FKBPL, C6orf47, KEAP1, TINCR, WFDC5, LY6G6C, IFFO2, HSPBAP1, LGALSL, PSMD3, THEM5, TMPRSS13, DDI2, RAB1B, OSBPL11, MKNK2, ALOXE3, ASCL2, ATF2, NUDT19, CYP4F22, GAN,
DDX59, SERPINA12, CTNNBIP1, KRT80, SPIN1, ARG1, DMKN, EMC3, BPIFC, TIMM29, NPLOC4, KDM7A, DIAPH1, TCEAL8, AATBC, PTCD1, ADGRF4, ZBTB43, CLDN1, SDC1, ABRAXAS2, ABCA12, DPP9-AS1, PSIP1, RAF1,
XCR1, DHRS4, NF1, TOX4, UBAC1, TADA2B, GJB3, DENND2C, EFNA4, ZW10, SLC35F6, HS3ST6, ADCK2, KRTDAP, NFYC, LINC02247, PSAPL1, ZNF750, NAPRT, ADGRF2P, POF1B, CYB5R1, COL17A1, CD47, LINC02035,
SMUG1, ZNF592, ETV3, FURIN, TP63, DSG1, XKRX, SLC61A1, CLUH, MYCL, KLHL18, KPLCE, ANXA9, SCYL3, C14orf93, ALOX12B, KICS2, RNF227, ANKRD35, MAGEH1, DEDD, DNM1L, BMAL1, PARD3, ASPRV1,
ZNF391, ABHD5, POU2F3, SDR9C7, CENPP, TMEM154, TRPC1, NOP9, KPRP, RALBP1, SH3BP2, GSDMA, MYO18A, PREP, MRPS18A, ARAF, SPTLC3, LTB4R, DAGLB, RNF123, LAMB4, WDR81, HECTD1, CDSN, TGM5,
IL20RB, TAF8, AMPD3, BNIPL, SBSN, MPPE1, CEBPA-DT, AHNAK2, AFG2B, KLK5, TET3, TMEM134, PIGC, BCL2L13, MED11, PFKFB1, PARD6G, NTF4, PXMP4, ZFP82, AKAP11, FOXN1, TUT7, PSMD11, SACK1C,
BRMS1, ZNF865, MIOS, PNPLA3, TMEM203, RAB5IF, DZIP1, INKA1, WDR74, GUCD1, CASP14, AP2B1, TRAPPC6A, RDH12, AADACL2, RNF135, DSC1, LCE2B, MIF4GD, RNF167, FLG2, MTMR14, SERPINB5, TMEM45A, MPZL3,
BLOC1S3, GATA3, PMF1, BLMH, MARK2, DNAJC10, IL37, TRIM35, DSC3, NRDE2, SEC22C, ARL6, ZFYVE1, SPPL2A, USP38, TMEM102, HIF1AN, PGBD1, RNF31, YJU2, SUFU, INPP5K, LORICRIN, LGALS7, KHDC1,
GJB4, PRCC, CYREN, GRTP1, TUFT1, LINC01550, MLX, CLEC2A, ZFP28, NQO2, CD1A, RAB28, CDC50A, EGLN1, LCE1C, RAMAC, ZNF512, LCE1B, TBC1D22B, MATR3, CALML5, IL36B, ADRM1, TCP11L2, PABIR2

Transcription factor: RXRA (retinoid X receptor alpha)
